Disease: neuropathy, hereditary sensory, type 2C
Species: Homo sapiens
Database: GenCC gene-disease validity submissions
Identifier: MONDO:0013634

Genes (1):
- KIF1A (kinesin family member 1A): limited (autosomal recessive, Ambry Genetics); strong (autosomal recessive, Labcorp Genetics (formerly Invitae)) PMID:21820098; definitive (autosomal recessive, G2P) PMID:21487076 PMID:21820098; strong (autosomal recessive, PanelApp Australia) PMID:21820098 PMID:28708278
